GO term: succinate transmembrane transport
Species: Arabidopsis thaliana
Database: Gene Ontology annotations
Description: The process in which succinate is transported across a membrane.
Identifier: GO:0071422
Synonyms: succinate membrane transport; transmembrane succinate transport
Parent terms: is a succinate transport; is a carboxylic acid transmembrane transport
Aspect: biological process
Evidence codes: IBA biological aspect of ancestor; IEA electronic annotation

Genes annotated directly (4):
- UCP5 (uncoupling protein 5): involved in, IBA
- mSFC1 (Mitochondrial substrate carrier family protein): involved in, IEA
- DIC2 (dicarboxylate carrier 2): involved in, IBA
- DIC3 (dicarboxylate carrier 3): involved in, IBA
